proximal/distal pattern formation involved in nephron development
Xenopus laevis, Gene Ontology annotations

The regionalization process in which specific areas of cell differentiation are determined along a proximal/distal axis of a nephron. The proximal/distal axis is defined by a line that runs from the center of the kidney (proximal end) outward (distal end).

Identifier: GO:0072047
Synonyms: proximal-distal pattern formation involved in nephron development; proximal/distal nephron patterning
Parent terms: is a proximal/distal pattern formation; part of nephron development
Child terms with annotated genes: specification of nephron tubule identity (5); proximal/distal pattern formation involved in pronephric nephron development (6)
Aspect: biological process
Evidence codes: ISA sequence alignment

Genes annotated directly (1):
- irx3.L (iroquois homeobox 3 L homeolog): acts upstream of or within, ISA PMID:10457021

Further genes annotated to more specific terms (5):
irx1.L, hey1.S, irx1.S, wt1.S, mecom.S
